Organism: Homo sapiens
Source: miEAA, miRWalk GO mature

microRNAs (17):
hsa-miR-98-5p, hsa-miR-9-5p, hsa-miR-326, hsa-miR-375-3p, hsa-miR-101-3p, hsa-miR-186-5p, hsa-miR-744-5p, hsa-miR-92b-3p, hsa-let-7b-5p, hsa-miR-26b-5p, hsa-miR-7-5p, hsa-miR-335-5p, hsa-miR-149-5p, hsa-miR-145-5p, hsa-miR-615-3p, hsa-miR-125b-5p, hsa-miR-18b-5p

microRNA set: GO0006506 gpi anchor biosynthetic process
